PBX3 (PBX homeobox 3)
Homo sapiens, ChEA3 tissue library, upper GI

Content: genes co-expressed with the factor in samples of this tissue

Co-expressed genes (300):
PRR32, ETAA1, PTPRN2, RP11-452D2.2, POLR3GL, SRRM4, KIF5C, HIC1, TSC22D1, CH17-60O17.11, IGHVII-44-2D, ZNF662, TBCB, THOC2, MORC1, NPM1P24, NFIA, RASSF8, DCLK2, CEP41, RBP1, SYCE1L, SLC10A1, HMGN5, SNRPGP8,
GABRB3, MTATP6P1, MIR1915HG, RP5-1136G2.1, RP11-136C24.1, BAD, AC009965.1, RPL34P21, GOLGA2P9, CEP57, AP000620.1, SPDYE20P, AKAP12, RPL36AL, CATSPERD, COPS9, RPL9P5, RALGPS2, IPO7P2, BCHE, AC007229.3, FBN2, RP11-574F21.3, CCDC149, IGSF22,
MT-ATP8, RP1-182O16.1, MAP3K13, AKAP11, ZNF12, AKAP7, CTD-2301A4.3, BEST1, TSLIG1, FAM133CP, ITM2A, GTF2H5, SRR, KB-1683C8.1, ATP5PF, ISOC1, SGCD, CCDC159, MAGED1, SF3B5, SKA2, CSRNP3, DYNLT2B, RP11-444E17.6, NDUFA11,
RP11-467M13.3, COA3, RPL35P3, MT-ATP6, RBMS3, PLK4, RP11-290L7.5, TRAPPC2, NDUFC2, MT-ND3, COA4, FOXO1, HYPK, GDNF, SUMO2, TMEM11, SLC25A11, TMEM78, DYNLT4, DEMA1, LIN54, NREP, MTCO3P12, NME3, KLHL4,
PTPRN, ING4, SLC39A12, TCEAL7, PSPN, ELOVL2, GABRG2, AC027612.6, SLC51B, PNLIPRP2, MOAP1, GNAQ, BANK1, FBXL2, RP11-172F4.2, STAU2, AKAP19, BBIP1, RPL35P4, CFAP77, IFT25, LMO4, MT-CYB, DPF1, RP11-22B10.3,
KCNF1, AC005786.3, MTUS2, OST4, GRM8, FRMD5, RPS18P9, MGST3, TBCA, ZNF91, NDUFB8, CCDC90B, TRAPPC13P1, RP11-368N21.1, H1-8, ZFHX4, PFN1P9, SSX7, TUBBP8, FOXP2, ST8SIA3, RP11-155G14.1, C6orf163, ROMO1, TIGD7,
AZI2, EIF1B, KCTD1, CFAP95, SEMA3C, HSPE1, PLA2G7, INO80C, MORN2, THBS2, TCF21, UBA52, KRT8P51, RNASEH2C, SBK1, SRM, SCG5, SNRPF, RPL23AP12, MPC2, IL18BP, DEK, ESD, RPS3AP33, BEX3,
RP11-293G6__B.8, MSANTD2, GS1-541M1.2, AC090602.2, BRINP1, OR7E109P, RPL23AP74, TIMM17A, UPF3A, EPM2AIP1, AFG3L2P1, CST8, SMYD3, GDF10, CTD-2349P21.1, OGN, RUNX1T1, TNFRSF19, NRXN1, TMSB15A, ANKRD42, EFHC2, SNRPE, VAMP2, TIA1,
PTRHD1, RP1-27O5.3, RARA, MTRNR2L12, MICOS10, CTD-2410N18.1, CD28, PDE1A, CADM1, MVB12A, ZBTB10, NENF, RP4-778K6.1, AC018463.4, ATP5MC2, PTPRD, GAPDHP73, RP11-269C4.1, CYP3A51P, GABARAPL2, PTMAP8, ZNRF2P1, BMPR1A, GFRA1, IRAK1BP1,
HOATZ, AC062022.1, KIF26B, KCNIP1, GDF6, LRRC46, KIFAP3, FGF7, CTC-550B14.1, ISLR, DDAH2, RASGEF1C, HSBP1, WHAMMP2, SPIN2B, TIMM8A, CCDC110, NKX6-1, FOXF1, RPL36, NSUN5P2, PEG3, RP11-465N4.2, H2BW2, NIM1K,
DCTN3, VAT1L, CCDC190, SYT17, MRE11, KRTAP4-16, FOS, UNC5D, NAPG, RPS15, CREB5, LSM5, CDKN2D, UBL7, RP11-297B17.2, UBE2E2, UBL5, CTDSPL, SNRPD1, CLEC4D, TNIK, GPX1P2, PIP4K2A, DOK5, USP16,
CAMK4, ZC4H2, NDUFA3, GRAPL, COXFA4, NPAP1, TMEM86A, HSP90AB6P, P4HA2, KRT26, GPC4, KRT18P55, GLT8D2, RAB13, SPEF1, VIRMA, P2RY11, ZNF559-ZNF177, PHPT1, MTND4P16, FBXO5, HEXIM2, TMEM187, CFAP90, RPL27
